Organism: Homo sapiens
Source: ChEA3 tissue library, lung
Content: genes co-expressed with the factor in samples of this tissue

Co-expressed genes (300):
XKR4 ZNF527 RP11-307A17.2 C5AR2 ZNF891 NPFFR1 ACBD7 PDE6A TCEANC2 ZNF506 KIR3DX1 RPS6KA5 ZNF850 ZNF793 RP11-111M22.2 CA5A MGAT4C ZNF8 SLC25A45 NIBAN3 MTO1 KIF6 CYB5R5 NANOG GPALPP1
KCNB1 NKAP MCF2L2 EFCAB11 ZNF788P CFAP92 INO80C ZBTB8B ALG11 C4orf36 ZNF383 ZNF674 CEP43 SLC35E3 ZNF426 METTL21A AC008565.1 FBXO48 KIAA2012 SLC4A8 HINFP TAF8 ZDHHC15 CCDC90B GRIN2B
ACSL6 DISP2 PLEKHD1 CATSPERG CRX KLHL33 ZNF225 GTF2IP7 GTF2IP13 CCDC30 ACSF3 MYO15A SLC24A4 TTC7B ACSM2A CCDC122 HELB EYS RP11-308D16.2 ZNF556 A1BG ABRAXAS1 CRYBB2P1 RP11-10O17.1 RILPL2
ZNF557 TBC1D32 TCF23 ZKSCAN3 TPH2 ASB3 FAM221A ZNF670-ZNF695 MYLK3 ZNF667 AP1M1 RAD51D ACOT11 RDH16 GSG1 SERPINA10 RP5-1000K24.2 GADL1 RNFT2 RP11-74M13.4 ZNF493 FEM1A ZNF562 GALR1 GSTO2
ZNF519 ZNF844 CYB5R4 MED9 EFCAB3 PCDHA4 GABRG3 PKD1L2 C15orf40 ARSG LCLAT1 RP11-153M7.3 UTS2B OR4A14P XKR9 SHISA9 RP1L1 MMS22L ZC3H11D CTC-281F24.3 ATP6V0A2 NUBPL AC008072.1 MTRFR POTEC
DPY19L2P2 IGFL4 RP1-76C18.1 ANKLE1 C3orf70 NXNL2 TSSC2 L2HGDH SLC22A25 LDHAL6CP ZNF483 LRRTM4 GLIPR1L2 FAM47E CHST12 KCNK6 CHP2 UNC80 KCNMB1 ACSM2B CES3 CCDC125 AP002962.1 HNRNPA1P54 LRRC57
ZNF568 SHC4 AL023806.1 CFAP69 CHRNA7 GYG2P1 RP11-536C10.3 LINC02898 DUX4L26 HTRA4 RP11-646I6.3 LRRC2 RP11-192H23.4 HTN1 MRPS17P1 EPPIN RP11-402K9.1 PGBD4 CCDC169 EIF4E LRTM3 SFXN2 PDE12 FBXO24 HERC2P8
RP11-226E21.4 GEMIN6 REDIC1 MROH7 PATE4 HERC2P5 GNRHR2 ABHD12B GPR82 SLC2A5 HTN3 RP11-526A4.1 TECRL OPRD1 ZNF665 DYNAP CT476828.21 CT476828.5 RGMA FAM135B SLC28A2 SLITRK5 C2orf81 CFAP97D1 TMEM212
PGM5P2 HYKK CT476828.20 CHST6 ATXN3 HAMP RP11-9J18.1 SSTR2 TRIM72 C4BPB RPL3L ANKRD20A3P ZNF99 ZBTB25 EFCAB12 XPNPEP3 ZNF471 ERVW-1 TMEM182 ZNF713 CYB561A3 CECR7 TCAF2 YWHAQP5 CTD-2521M24.4
ZDHHC24 SYCP1 AC008132.13 TRIM73 DUX4L19 REXO1L1P CYSLTR1 ZNF445 SEPTIN14 WTIP FAM153B ZNF429 CDH8 DELEC1 HLA-L ZNF7 PGBD2 STK33 CATSPER2 UNC13C SLC38A9 SULT1B1 ORAI2 ASPA CYP27C1
PAAF1 BCAS4 PACRGL FAM228B NME7 TRUB2 TEX9 DNTTIP2 CACNA1E PARP15 ANKRD20A8P CACNB4 CPN2 SCAND2P ZNF382 NOS1 CICP27 CYP3A5 AC073065.3 FOXD4L5 TBC1D29P YIPF4 IRAK1BP1 RASGRP3 C2orf92
ATP10B FBXO15 ABCA9 RGSL1 CYP46A1 AC009299.4 APOL4 MYT1L ZNF37BP SRD5A1 ZNF26 FGF13 IGHVII-30-43 TPTE2P2 ZSCAN30 HERC2P4 STOML1 TMEM192 SLC14A2 C12orf60 OPRM1 ORC4 ZNF19 SLC13A5 BBS5

Transcription factor: ZNF200 (zinc finger protein 200)
